Organism: Salmonella enterica Typhimurium LT2
Source: iModulonDB, dataset core
Method: independent component analysis of an RNA expression compendium
Expression variance explained: 0.28%

Member genes:
- pagC (STM1246): reduced macrophage survival protein [Cell wall/membrane/envelope biogenesis]
- ydhJ (STM1442): putative multidrug resistance efflux pump [Defense mechanisms]
- ydhI (STM1443): putative inner membrane protein [Function unknown]
- slyA (STM1444): MarR family transcriptional regulator for hemolysin [Transcription]
- marB (STM1518): multiple antibiotic resistance protein [Function unknown]
- marA (STM1519): AraC/XylS family transcriptional activator of defense systems [Transcription]
- marR (STM1520): transcriptional repressor of marRAB operon [Transcription]
- nmpC (STM1572): new outer membrane protein [Cell wall/membrane/envelope biogenesis]
- ugtL (STM1601): putative membrane protein
- yhcN (STM3361): putative outer membrane protein [Function unknown]
- STM3362: putative periplasmic protein [Function unknown]

iModulon: marR iModulon
Regulator: marR
Category: Uncharacterized
Overlap with the known regulon: precision 100%, recall 27%
